Organism: Homo sapiens
Source: CellMarker 2.0
Tissue: Blood
Condition: normal

Marker genes (6):
- CD45RB: company (PMID )
- CD4 (CD4 molecule): company (PMID )
- CD45RA: company (PMID )
- SELL (selectin L): reported as CD62L; company (PMID )
- CCR7 (C-C motif chemokine receptor 7): reported as CD197; company (PMID )
- CD3: company (PMID )

Cell type: Naive T cell, Blood
Cell Ontology: CL:0000898
